GO term: inorganic diphosphate phosphatase activity
Species: Gallus gallus
Database: Gene Ontology annotations
Description: Catalysis of the reaction: diphosphate + H2O = H+ + 2 phosphate.
Identifier: GO:0004427
Synonyms: inorganic diphosphatase activity
Parent terms: is a pyrophosphatase activity
Aspect: molecular function
Evidence codes: IBA biological aspect of ancestor; IEA electronic annotation; ISS sequence or structural similarity

Genes annotated directly (4):
- ALPL (alkaline phosphatase, biomineralization associated): enables, ISS; IEA
- LHPP (phospholysine phosphohistidine inorganic pyrophosphate phosphatase): enables, IEA; IBA
- PPA1 (inorganic pyrophosphatase 1): enables, IEA; IBA
- PPA2 (inorganic pyrophosphatase 2): enables, IEA; IBA
